# Neu-Laxova syndrome ORPHA:2671

Organism: Homo sapiens
Source: Enrichr library Orphanet Augmented 2021
Set type: genes associated with a disease
Resource: http://www.orphadata.org/

Genes (100):
AARS1 ACACA ACLY ACOT7 AHCY AJUBA ALDH18A1 ANLN ASNS B4GALT2 B9D1 CBS CBX2 CCNB1 CCT2 CCT3 CCT4 CCT6A CCT7 CDC20 CDC25A CDC6 CDCA5 CDK4 CHAC1
CTPS1 CTXN1 DEPDC1 DHCR24 DHCR7 DLL3 DSCC1 ENO1 FAM171A2 FJX1 GARS1 GCAT GCSH GGH GLO1 GPT2 HACD3 HSP90AB1 HSPD1 IARS1 IPO5 KDM4D KIF20A KIF2C KIF4A
KIF7 KPNA2 MCM4 MEX3A MTHFD1L NME1 NT5DC2 PACSIN3 PAICS PBK PHGDH PIMREG POGLUT2 POLD2 PPIL1 PRMT5 PSAT1 PSMB5 PSPH PYCR1 RAC3 RAN RANBP1 SAE1 SCD
SHMT2 SLC16A1 SLC39A14 SSRP1 STC2 STMN1 TARS1 TEAD4 TEDC2 TICRR TLCD3A TMEM237 TMEM97 TPX2 TUBA1B TUBB TUBG1 TYMS UBE2T UCK2 UNG WASF1 XPOT YARS1 YWHAE
